Organism: Canis lupus familiaris
Source: Gene Ontology annotations
Aspect: biological process
Evidence codes: IEA electronic annotation

Genes annotated directly: involved in, IEA (16):
SLC4A3, SLC4A2, LRRC8A, SLC4A11, SLC4A5, SLC17A4, SLC4A7, SLC17A1, SLC17A5, SLC4A10, SLC4A8, SLC4A1, SLC17A3, SLC4A4, SLC4A9, SLC26A9

Further genes annotated to more specific terms (111):
- CLCA4 (chloride channel accessory 4)
- OSTM1 (osteoclastogenesis associated transmembrane protein 1)
- SLC12A6 (solute carrier family 12 member 6)
- GABRA3 (gamma-aminobutyric acid type A receptor subunit alpha3)
- CLNS1A (chloride nucleotide-sensitive channel 1A)
- GABRA4 (gamma-aminobutyric acid type A receptor subunit alpha4)
- ANO3 (anoctamin 3)
- SLC12A4 (solute carrier family 12 member 4)
- SLC1A1 (solute carrier family 1 member 1)
- A0A8I3RPF5
- A0A8I3Q383
- SLC12A3 (solute carrier family 12 member 3)
- CLCNK (chloride voltage-gated channel K)
- GABRD (gamma-aminobutyric acid type A receptor subunit delta)
- GABRB2 (gamma-aminobutyric acid type A receptor subunit beta2)
- SLC26A2 (solute carrier family 26 member 2)
- SLC12A7 (solute carrier family 12 member 7)
- GABRA1 (gamma-aminobutyric acid type A receptor subunit alpha1)
- SLC26A1 (solute carrier family 26 member 1)
- CLIC4 (chloride intracellular channel 4)
- UCP2 (uncoupling protein 2)
- CLCN2 (chloride voltage-gated channel 2)
- SLC12A1 (solute carrier family 12 member 1)
- GABRA6 (gamma-aminobutyric acid type A receptor subunit alpha6)
- P2RX5 (purinergic receptor P2X 5)
- GABRG2 (gamma-aminobutyric acid type A receptor subunit gamma2)
- CLCN1 (chloride voltage-gated channel 1)
- BSND (barttin CLCNK type accessory subunit beta)
- TTYH2 (tweety family member 2)
- ANO8 (anoctamin 8)
- GABRG1 (gamma-aminobutyric acid type A receptor subunit gamma1)
- SLC5A5 (solute carrier family 5 member 5)
- MCOLN1 (mucolipin TRP cation channel 1)
- A0A8I3PKJ5
- BEST3 (bestrophin 3)
- SLC19A1 (solute carrier family 19 member 1)
- CLIC6 (chloride intracellular channel 6)
- ANO1 (anoctamin 1)
- PANX1 (pannexin 1)
- SLC12A5 (solute carrier family 12 member 5)
- GLRB (glycine receptor beta)
- GABRG3 (gamma-aminobutyric acid type A receptor subunit gamma3)
- SLC1A4 (solute carrier family 1 member 4)
- CLIC3 (chloride intracellular channel 3)
- A0A8I3MPJ5
- SLC25A14 (solute carrier family 25 member 14)
- BEST4 (bestrophin 4)
- GABRA5 (gamma-aminobutyric acid type A receptor subunit alpha5)
- SLC26A8 (solute carrier family 26 member 8)
- MCOLN3 (mucolipin TRP cation channel 3)
- SLC5A8 (solute carrier family 5 member 8)
- BEST1 (bestrophin 1)
- A0A8I3PBG7
- A0A8I3PIM9
- LRRC8E (leucine rich repeat containing 8 VRAC subunit E)
- ANO6 (anoctamin 6)
- A0A8I3NLF3
- GABRA2 (gamma-aminobutyric acid type A receptor subunit alpha2)
- GABRB1 (gamma-aminobutyric acid type A receptor subunit beta1)
- SLC6A2 (solute carrier family 6 member 2)
- SLC26A4 (solute carrier family 26 member 4)
- TTYH1 (tweety family member 1)
- SLC26A11 (solute carrier family 26 member 11)
- KCNQ1 (potassium voltage-gated channel subfamily Q member 1)
- CLCA1 (chloride channel accessory 1)
- TMC4 (transmembrane channel like 4)
- LRRC8B (leucine rich repeat containing 8 VRAC subunit B)
- CLCN7 (chloride voltage-gated channel 7)
- TMEM87A (transmembrane protein 87A)
- CLCN5 (chloride voltage-gated channel 5)
- CFTR (CF transmembrane conductance regulator)
- CLCN4 (chloride voltage-gated channel 4)
- ANO2 (anoctamin 2)
- BEST2 (bestrophin 2)
- SLC26A7 (solute carrier family 26 member 7)
- SLC26A10 (solute carrier family 26 member 10)
- VDAC2 (voltage dependent anion channel 2)
- ANO7 (anoctamin 7)
- GPR89A (G protein-coupled receptor 89A)
- CLCC1 (chloride channel CLIC like 1)
- CLIC2 (chloride intracellular channel 2)
- TTYH3 (tweety family member 3)
- VDAC1 (voltage dependent anion channel 1)
- LOC102152873 (voltage-dependent anion-selective channel protein 1-like)
- GLRA2 (glycine receptor alpha 2)
- CLCN6 (chloride voltage-gated channel 6)
- GLRA1 (glycine receptor alpha 1)
- ANO4 (anoctamin 4)
- CELSR3 (cadherin EGF LAG seven-pass G-type receptor 3)
- LOC119870527 (chloride intracellular channel protein 1)
- CLCA2 (chloride channel accessory 2)
- SLC26A5 (solute carrier family 26 member 5)
- SLC12A2 (solute carrier family 12 member 2)
- LRRC8D (leucine rich repeat containing 8 VRAC subunit D)
- SLC12A9 (solute carrier family 12 member 9)
- ANO5 (anoctamin 5)
- A0A8I3S9X7
- CLCN3 (chloride voltage-gated channel 3)
- GABRQ (gamma-aminobutyric acid type A receptor subunit theta)
- GABRB3 (gamma-aminobutyric acid type A receptor subunit beta3)
- A0A8I3NY67
- SLC6A1 (solute carrier family 6 member 1)
- VDAC3 (voltage dependent anion channel 3)
- GABRE (gamma-aminobutyric acid type A receptor subunit epsilon)
- GLRA3 (glycine receptor alpha 3)
- ANO9 (anoctamin 9)
- GABRP (gamma-aminobutyric acid type A receptor subunit pi)
- SLC25A27 (solute carrier family 25 member 27)
- SLC6A14 (solute carrier family 6 member 14)
- SLC12A8 (solute carrier family 12 member 8)
- GLRA4 (glycine receptor alpha 4)

GO term: monoatomic anion transport
The directed movement of a monoatomic anion, into, out of or within a cell, or between cells, by means of some agent such as a transporter or pore. Monatomic anions (also called simple anions) are negatively charged ions consisting of exactly one atom.
Identifier: GO:0006820
Parent terms: is a monoatomic ion transport
Child terms with annotated genes: chloride transport (99); iodide transport (5); monoatomic anion transmembrane transport (116)
